Organism: Xenopus tropicalis
Source: Gene Ontology annotations
Aspect: cellular component
Evidence codes: IBA biological aspect of ancestor; IEA electronic annotation

Genes annotated directly (1):
- thoc7 (THO complex 7): part of, IEA; IBA

Genes annotated directly: part of, IBA (4):
- thoc2 (THO complex 2)
- thoc3 (THO complex 3)
- thoc1 (THO complex 1 protein)
- thoc5 (THO complex 5)

GO term: THO complex part of transcription export complex
The THO complex when it is part of the TREX (TRanscription EXport) complex that is involved in coupling transcription to export of mRNAs to the cytoplasm. In S. cerevisiae, it is composed of four subunits: Hpr1, Tho2, Thp1, and Mft1, while the human complex is composed of 7 subunits.
Identifier: GO:0000445
Synonyms: THO complex part of TREX complex
Parent terms: is a THO complex; part of transcription export complex
